MARF1
Homo sapiens, miEAA, miRTarBase mature

microRNAs (3):
hsa-miR-155-5p, hsa-miR-183-5p, hsa-miR-335-5p
